# DBX1 (developing brain homeobox 1)

Organism: Homo sapiens
Source: ChEA3 tissue library, innate immunity
Content: genes co-expressed with the factor in samples of this tissue

Co-expressed genes (300):
FOXA1, CEP126, LINC02914, SIAH1P1, MEF2AP1, ERICH3, USP9YP13, GLYATL1P4, RP11-407P15.2, RP1-302G2.5, IFNA12P, TSPAN13, POU3F1, RP1-292L20.2, ADGRF4, MTATP6P16, PZP2P, NF1P3, RP1-197J16.2, CTC-258N23.3, IFNA10, IFNL1, OPCML, IFNA13, IFNWP4,
PHOX2B, RP11-12N13.2, HYDIN, IGLJCOR18, AC006987.6, IFNA16, IFNA1, COBL, IFNA5, CYP26B1, SSR1P1, LCE5A, IFNA21, SCGB1D1, MTND6P19, HOXB8, CTD-2033D24.2, CNTNAP1, IFNA4, MAGEC1, KRT8P32, RP11-104D21.2, RPL36P19, RP11-566K19.5, RP11-512G4.1,
TMEM161BP1, TUBB4AP1, IFNA17, PGBD4P5, OR9G1, IFNA14, CALB1, KRTAP4-11, CTAGE6, IFNA2, RP11-296C13.1, ARHGAP11B, MTND2P19, MTND3P24, NR2F1, ENPEP, RP11-956A19.1, SLC9B1P1, TRIM77BP, IFNB1, ZFPM2, NXPH1, PAX2, MTND2P18, MTND1P28,
SFRP4, MUC4, HOXB5, VASH2, CEACAMP10, IQCF6, IFNE, RP11-113K21.3, ASIC2, VN1R7P, AK6P1, MTND2P33, OR5B21, OPN5, SNRPGP7, LRRC10B, IFNW1, IFNWP19, CCDC185, TMEM267, WNT10A, RP11-1315F8.2, RP11-962G15.2, MTND5P18, RP11-754I20.1,
MTND1P24, IFNL3, OR5D17P, RP11-745K9.2, GU182343.7, MTCO2P17, PRAMEF33, NEXN, CDY22P, RPL35AP18, TRIM60P15, OR1D3P, AC026369.1, RP11-525E9.1, RP11-481L19.3, PRAMEF10, OR4N1P, OR4A12P, NR5A2, RP11-1082I11.2, OR5M11, KRTAP1-4, RPL7AP61, DUX4L9, RP11-486M3.2,
C3orf85, C2orf69P4, OR5M3, IFNA7, ZNF877P, RP11-11L12.2, AC016907.2, TBC1D32, OR2AH1P, CLDN8, MTND5P4, OR8H2, SLC16A9, MTND4P35, MAP1A, USP9YP2, KRT74, RP11-797H7.1, STK33, GABRB2, IFNA6, AC005559.3, NOL8P1, RP11-656A10.1, RP11-463J7.3,
TRIM51DP, MTCO3P46, UBE2V1P3, RP3-393B19.1, RP11-187E13.3, MTND5P24, RAMP2, GABRA1, MTCO2P21, OR8U1, OR7E108P, DMD, SLC6A5, AC132479.4, CYP26A1, OR51B3P, PLEKHG4B, SLC47A1P1, BRINP1, GS1-345D13.1, AKAP12, RP11-674I16.1, PBX1, DLGAP1, BNIP3P34,
RPL21P112, FBXL2, FAM167A, ARK2C, NPR2, RP11-566K19.9, NECTIN1, FREM1, PCDHA3, OR52Z1, HMGB1P17, OR2D2, SCN1A, NEGR1, OR51A1P, FAM166AP6, IFNA8, AC245015.1, MRPL2P1, FRMPD4, BBOF1, MTND6P10, AC012075.1, SLCO1B1, ZNF436,
SERPINB13, CPA2, PMCH, PLAAT5, MTATP6P14, RARB, RP11-722G7.1, OR5AC2, LANCL1, RP11-382A20.3, OR13Z3P, ATP5F1EP1, ZDHHC22, DSC1, PRKCG, SPO11, GPR78, GFRA1, UBTFL7, LIMCH1, RNF150, VN1R20P, NELL2, RP11-96K14.1, BTNL2,
KRT18P22, PRR30, RP11-440I14.4, CABS1, NIPA2P2, AC115115.4, GLI2, DNAJB4, DENND5B, SLCO1C1, HTR1E, OR2J4P, MTNR1B, CDON, TF, AP000647.3, ADAM2, TTC28, PDS5B, ABCG4, LSAMP, KIAA1958, ROBO3, OR10A4, AC005255.6,
SLC6A9, HSPB1P1, BRDTP1, PCLO, OTUD7A, NDUFA5P9, RP11-249L12.1, PCDH18, CSMD1, SLC4A10, MYCN, OR5A1, SLC25A6P6, HMGCLL1, PLPPR1, MTND1P2, GALNT8, LCA5, WBP1LP12, ARMC3, GPR179, PPP2R2B, GPR50, AKAP4, ZNF334,
NSG1, ZNF395, KCNIP1, EPHA7, FER, TRIM60P13, RP11-1152B5.1, ALPK2, RP11-44N12.4, ZNF804B, SPAG11A, OR5A2, PDE9A, OR52H1, AC004019.10, NELL1, OR4A5, MC4R, NEU4, DAAM1, MCC, C2orf80, MPPED2, PCDH17, MTND5P1
